Organism: Homo sapiens
Source: miEAA, SM2miR mature

microRNAs (4):
hsa-let-7a-5p, hsa-miR-143-3p, hsa-miR-144-3p, hsa-miR-145-5p

microRNA set: XMD8-92
